microRNA set: dicarboxylic acid catabolic process (GO:0043649)
Species: Homo sapiens
Database: miEAA, GO Annotations indirect mature

microRNAs (3):
hsa-miR-335-5p hsa-miR-16-5p hsa-miR-7-5p
